Organism: Homo sapiens
Source: ChEA3 tissue library, other lower GI
Content: genes co-expressed with the factor in samples of this tissue

Co-expressed genes (300):
ZNF345, SUZ12P1, ZC3H6, EDRF1, NSUN3, ZNF525, CCDC91, ZNF891, ZNF765, MRPS31, RP11-504P24.3, BCLAF3, ZNF605, THAP9, ZNF813, FBXL13, METTL15, ZNF468, AC093642.5, ZNF596, FAM153B, SHQ1, ZNF816, SUGT1, VDAC1P8,
KLRK1, ZNF845, CTD-2311M21.2, USP3, DUSP19, ZNF529, IQCH, ZNF675, CTD-2026D20.3, ZNF19, NSUN6, PRPF18, SLC71A3P, TMEM209, GOLGA8R, DLEU1, CROCCP3, CFAP47, SLC9A7, TPTE2P2, DMAC2L, ZNF761, RP11-701H24.9, AMN1, EPB41L4A,
GUSBP1, THUMPD3, RCAN3, SNAPC1, UBE2Q2P2, CD96, CCDC180, FSD2, LRRC37BP1, UBE2Q2P1, GLUD1P3, ZNF44, C12orf60, TAC4, ZNF718, MMAA, ZNF550, CFAP92, SLC38A6, TIMM23B, RP11-308D16.2, ALG1L2, XX-CR54.1, FER1L5, RP11-646I6.3,
WHAMMP3, SUGT1P3, CTD-2666L21.1, SEPTIN14P19, DNAL1, IFT70B, ALG10, AC004381.8, OR7E47P, FAM47E, ZNF518A, ZNF546, GAN, PLGLB1, CR848007.2, KLRA1P, HEATR3, ZNF383, FRRS1L, ADCY10P1, TMF1, KRTAP5-11, ARK2N, RP5-1173I20.1, USP8,
POLR1HASP, ZNF790, ROCK1, CC2D2B, RP11-1023L17.1, HLA-L, FAM231D, INO80D, METTL6, ATP6AP1L, ADAM20P1, CASP8AP2, ZNF702P, RP11-381O7.3, ZNF23, TPTEP1, TCTN2, SLC35A3, PAIP2, OR2C3, RAD9B, SNX18P3, BMS1P1, ZNF470, ATXN3,
RP11-252A24.2, CA5B, MED6, LASP1NB, ZNF549, PGBD4, RP11-726G1.1, CTD-2083E4.5, STX17, TMOD3, ZNF808, ZNF267, AC129778.2, PDP2, ULK4P2, ZNF566, CSNK1G1, ZNF442, YIPF4, IKZF3, RRN3P3, ZNF611, ABRAXAS1, IPO5P1, KIF27,
SSTR2, CH17-472G23.2, ZNF564, KLRC4-KLRK1, LDHAL6FP, RP11-484L7.1, LINC00680, TMEM62, RP11-815J4.6, ANKRD18DP, UPP2, AKTIP, C2orf92, CEP164P1, FAM227B, BMS1P22, TEX21P, MTERF1, AC009120.3, AC007875.2, HYCC2, SMG1P6, FAM221A, SYNJ2BP, FAM161B,
TAOK1, RP11-611O2.3, GNRHR, ZNF100, NPM1P26, ROCK1P1, MRPS31P5, CDC14B, SPINK7, METTL21EP, RP11-33B1.1, BBOF1, AC098826.5, ZNF839, ZNF737, TIAM1, MACROD2, SMIM14, ARID4B, RP11-496H1.1, RP5-1021I20.4, SUGT1P2, AC006116.20, HLA-DPB2, NKAPP1,
GXYLT1P4, ZNF674, GRAMD2B, SLCO5A1, SCAND3, RRN3P1, ZNF137P, ERCC4, ZNF268, DENND6A, RP11-43F13.1, SAXO2, IL21R, AC002429.5, RP11-204M4.2, TMEM161B, BEND3P1, WEE2, NARS2, LLPH, RP11-266K4.1, ALKAL2, IQANK1, RRN3P2, DISC1,
STK31, SCN1A, RAB28P5, GPR65, CWF19L1, NEMF, ZNF431, GNPNAT1, HMGN2P9, TMEM260, LRRC37A6P, PARG, SCAMP1, SMURF2, RBMXL1, RP11-848P1.9, FDPSP3, GTF2IP12, KIF28P, RP11-643G16.4, MRPS31P4, FAR2P4, BP-2189O9.2, RP11-458D21.5, LRRC8B,
OR2A9P, ERCC8, LINC03124, PGGT1B, CTC-459F4.6, WDR89, RNF32, ANKRD12, PDXDC2P, SMAD1, BP-21264C1.1, BAALC, RP11-295P9.13, GTF2H2, PARGP1, SLC30A5, CCDC150P1, CCDC148, Z97634.3, MRLN, ZNF626, RP11-481A20.10, LRP2BP, TNFRSF10A, GOLGA2P11,
TTC5, CCPG1, DET1, AC000095.12, RSPH10B, ZNF493, SUGT1P1, RP1-274L7.4, LMLN, TPTE2P6, BMS1P4, CTD-2245F17.3, ZNF429, FAM91A3P, LINC00431, SRGAP3, LINC00674, SLC25A51, STK4, FAM184B, CTD-2649C14.1, FAM91A1, RPL23AP17, RP11-553K23.2, RP4-777O23.3

Transcription factor: ZNF701 (zinc finger protein 701)
